chromosome 2q37 deletion syndrome
Rattus norvegicus, Rat Genome Database disease ontology annotations

A chromosomal deletion syndrome characterized by variable features, likely resulting from different sized deletions, including; brachydactyly type E, short stature, mild to moderate intellectual disability, behavioral abnormalities, and dysmorphic facial features that has material basis in heterozygosity for a contiguous deletion of several genes on chromosome 2q37.2.

Identifier: DOID:0111704
Synonyms: 2q37 deletion syndrome; 2q37 microdeletion syndrome; Albright's hereditary osteodystrophy-like syndrome; Albright hereditary osteodystrophy-like syndrome; Albright hereditary osteodystrophy type 3; BDMR
Parent terms: is a chromosomal deletion syndrome
Evidence codes: ISO sequence orthology

Genes annotated directly (4):
- Pask (PAS domain containing serine/threonine kinase): ISO from CTD PMID:19365831
- Farp2 (FERM, ARH/RhoGEF and pleckstrin domain protein 2): ISO from CTD PMID:19365831
- Hdlbp (high density lipoprotein binding protein): ISO from CTD PMID:19365831
- Hdac4 (histone deacetylase 4): ISO from CTD PMID:20691407; ISO from ClinVar PMID:25741868
